Exostosin glycosyltransferase family (EXT)
Homo sapiens, HGNC gene groups

Identifier: HGNC group 431
Parent terms: subgroup of Glycosyltransferases

Members (5):
EXT1, EXT2, EXTL1, EXTL2, EXTL3
